Organism: Homo sapiens
Source: Harmonizome dataset GeneRIF Biological Term Annotations
Set type: biological term
Association: gene-biological term associations from literature-supported statements describing functions of genes
Measurement: association by literature curation

Genes (94):
- ACE (angiotensin I converting enzyme)
- ACP1 (acid phosphatase 1)
- ADAM12 (ADAM metallopeptidase domain 12)
- ALPP (alkaline phosphatase, placental)
- AR (androgen receptor)
- ASPH (aspartate beta-hydroxylase)
- ATF4 (activating transcription factor 4)
- BAX (BCL2 associated X, apoptosis regulator)
- BRCA1 (BRCA1 DNA repair associated)
- BRCA2 (BRCA2 DNA repair associated)
- C5 (complement C5)
- CCL2 (C-C motif chemokine ligand 2)
- CCL5 (C-C motif chemokine ligand 5)
- CD320 (CD320 molecule)
- CD46 (CD46 molecule)
- CDKN1A (cyclin dependent kinase inhibitor 1A)
- CFTR (CF transmembrane conductance regulator)
- CXCL12 (C-X-C motif chemokine ligand 12)
- CXCL9 (C-X-C motif chemokine ligand 9)
- DLL4 (delta like canonical Notch ligand 4)
- ESR1 (estrogen receptor 1)
- F13A1 (coagulation factor XIII A chain)
- F2 (coagulation factor II, thrombin)
- F5 (coagulation factor V)
- FASLG (Fas ligand)
- FLT1 (fms related receptor tyrosine kinase 1)
- FOXP3 (forkhead box P3)
- FUT2 (fucosyltransferase 2 (H blood group))
- GNLY (granulysin)
- GSTA1 (glutathione S-transferase alpha 1)
- H19 (H19 imprinted maternally expressed transcript)
- HIF1A (hypoxia inducible factor 1 subunit alpha)
- HLA-DQA1 (major histocompatibility complex, class II, DQ alpha 1)
- HLA-DRB1 (major histocompatibility complex, class II, DR beta 1)
- HLA-E (major histocompatibility complex, class I, E)
- HLA-G (major histocompatibility complex, class I, G)
- IDO1 (indoleamine 2,3-dioxygenase 1)
- IGF2 (insulin like growth factor 2)
- IL10 (interleukin 10)
- IL15 (interleukin 15)
- IL17A (interleukin 17A)
- IL1B (interleukin 1 beta)
- IL1R1 (interleukin 1 receptor type 1)
- IL1RN (interleukin 1 receptor antagonist)
- IL23A (interleukin 23 subunit alpha)
- IL4R (interleukin 4 receptor)
- IL6 (interleukin 6)
- INSR (insulin receptor)
- ITGB3 (integrin subunit beta 3)
- JAK2 (Janus kinase 2)
- KDR (kinase insert domain receptor)
- KIR2DL1 (killer cell immunoglobulin like receptor, two Ig domains and long cytoplasmic tail 1)
- KIR2DL2 (killer cell immunoglobulin like receptor, two Ig domains and long cytoplasmic tail 2)
- KISS1 (KiSS-1 metastasis suppressor)
- KISS1R (KISS1 receptor)
- KLRD1 (killer cell lectin like receptor D1)
- LEPR (leptin receptor)
- LIF (LIF interleukin 6 family cytokine)
- MAD2L1 (mitotic arrest deficient 2 like 1)
- MBL2 (mannose binding lectin 2)
- MDM2 (MDM2 proto-oncogene)
- MIR133A1 (microRNA 133a-1)
- MIR146A (microRNA 146a)
- MIR149 (microRNA 149)
- MIR191 (microRNA 191)
- MIR196A2 (microRNA 196a-2)
- MIR499A (microRNA 499a)
- MMP2 (matrix metallopeptidase 2)
- MMP9 (matrix metallopeptidase 9)
- MTHFD1 (methylenetetrahydrofolate dehydrogenase, cyclohydrolase and formyltetrahydrofolate synthetase 1)
- MTHFR (methylenetetrahydrofolate reductase)
- MUC16 (mucin 16, cell surface associated)
- NOS3 (nitric oxide synthase 3)
- PEG10 (paternally expressed 10)
- PGF (placental growth factor)
- PGR (progesterone receptor)
- PIBF1 (progesterone immunomodulatory binding factor 1)
- POMC (proopiomelanocortin)
- PTGS2 (prostaglandin-endoperoxide synthase 2)
- RORC (RAR related orphan receptor C)
- SCNN1A (sodium channel epithelial 1 subunit alpha)
- SELP (selectin P)
- SERPINE1 (serpin family E member 1)
- SLC19A1 (solute carrier family 19 member 1)
- TCN2 (transcobalamin 2)
- TGFB1 (transforming growth factor beta 1)
- TGFBR1 (transforming growth factor beta receptor 1)
- TIMP2 (TIMP metallopeptidase inhibitor 2)
- TNF (tumor necrosis factor)
- TNFRSF1A (TNF receptor superfamily member 1A)
- TP53 (tumor protein p53)
- TYMS (thymidylate synthetase)
- UCP2 (uncoupling protein 2)
- VEGFA (vascular endothelial growth factor A)

Set: abortion
